Organism: Homo sapiens
Source: Enrichr library Rummagene kinases
Set type: gene sets mined from supplementary tables of open-access papers
Resource: https://rummagene.com/

Genes (103):
ABCA7, ABHD17A, ADAMTSL5, ADAT3, AMH, AP3D1, APC2, ARHGAP45, ARID3A, ATP5F1D, ATP8B3, BSG, BTBD2, C2CD4C, CBARP, CDC34, CELF5, CFD, CIRBP, CNN2, CSNK1G2, DAZAP1, DIRAS1, DOHH, DOT1L,
EFNA2, ELANE, FAM174C, FGF22, FSTL3, FZR1, GADD45B, GAMT, GNA11, GNA15, GNG7, GPX4, GRIN3B, GZMM, HCN2, IZUMO4, JSRP1, KISS1R, KLF16, LINGO3, LMNB2, LSM7, MADCAM1, MBD3, MED16,
MEX3D, MFSD12, MIDN, MIER2, MISP, MKNK2, MOB3A, NCLN, NDUFS7, NFIC, OAZ1, ONECUT3, OR4F17, OR4F4, OR4F5, PALM, PCSK4, PLEKHJ1, PLK5, PLPP2, PLPPR3, POLR2E, POLRMT, PRSS57, PRTN3,
PTBP1, R3HDM4, REEP6, REXO1, RNF126, RPS15, S1PR4, SBNO2, SCAMP4, SF3A2, SGTA, SHC2, SLC39A3, SMIM24, SPPL2B, STK11, TCF3, TEKTIP1, THOP1, TIMM13, TLE2, TLE5, TLE6, TMEM259, TMPRSS9,
TPGS1, UQCR11, WDR18

Gene list: PMC5189935-pmed.1002201.s013.xlsx-HR-HER2- Deletion-19P13 3 ERBB2
Study: PMC5189935
